PMC6937844-40478 2019 870 MOESM2 ESM.xls-Feuil1-RXRA RXRA
Homo sapiens, Enrichr library Rummagene transcription factors

Study: PMC6937844
Set type: gene sets mined from supplementary tables of open-access papers
Resource: https://rummagene.com/

Genes (48):
- SAMD9L (sterile alpha motif domain containing 9 like)
- SARAF (store-operated calcium entry associated regulatory factor)
- SBDS (SBDS ribosome maturation factor)
- SDHA (succinate dehydrogenase complex flavoprotein subunit A)
- SDHB (succinate dehydrogenase complex iron sulfur subunit B)
- SDHC (succinate dehydrogenase complex subunit C)
- SDHD (succinate dehydrogenase complex subunit D)
- SETBP1 (SET binding protein 1)
- SETD2 (SET domain containing 2, histone lysine methyltransferase)
- SETDB1 (SET domain bifurcated histone lysine methyltransferase 1)
- SF3B1 (splicing factor 3b subunit 1)
- SF3B2 (splicing factor 3b subunit 2)
- SGK1 (serum/glucocorticoid regulated kinase 1)
- SH2B3 (SH2B adaptor protein 3)
- SLC1A2 (solute carrier family 1 member 2)
- SLC29A1 (solute carrier family 29 member 1 (Augustine blood group))
- SLC2A9 (solute carrier family 2 member 9)
- SLIT2 (slit guidance ligand 2)
- SLX4 (SLX4 structure-specific endonuclease subunit)
- SMAD2 (SMAD family member 2)
- SMAD3 (SMAD family member 3)
- SMAD4 (SMAD family member 4)
- SMARCA2 (SWI/SNF related BAF chromatin remodeling complex subunit ATPase 2)
- SMARCA4 (SWI/SNF related BAF chromatin remodeling complex subunit ATPase 4)
- SMARCB1 (SWI/SNF related BAF chromatin remodeling complex subunit B1)
- SMARCC1 (SWI/SNF related BAF chromatin remodeling complex subunit C1)
- SMARCC2 (SWI/SNF related BAF chromatin remodeling complex subunit C2)
- SMARCD1 (SWI/SNF related BAF chromatin remodeling complex subunit D1)
- SMARCD2 (SWI/SNF related BAF chromatin remodeling complex subunit D2)
- SMARCD3 (SWI/SNF related BAF chromatin remodeling complex subunit D3)
- SMARCE1 (SWI/SNF related BAF chromatin remodeling complex subunit E1)
- SMC1A (structural maintenance of chromosomes 1A)
- SMC3 (structural maintenance of chromosomes 3)
- SMO (smoothened, frizzled class receptor)
- SMUG1 (single-strand-selective monofunctional uracil-DNA glycosylase 1)
- SNCAIP (synuclein alpha interacting protein)
- SNX25 (sorting nexin 25)
- SOCS1 (suppressor of cytokine signaling 1)
- SOX10 (SRY-box transcription factor 10)
- SOX2 (SRY-box transcription factor 2)
- SOX9 (SRY-box transcription factor 9)
- SPEN (spen family transcriptional repressor)
- SPOP (speckle type BTB/POZ protein)
- SRCAP (Snf2 related CREBBP activator protein)
- SRP72 (signal recognition particle 72)
- SRSF2 (serine and arginine rich splicing factor 2)
- SS18 (SS18 subunit of BAF chromatin remodeling complex)
- STAG1 (STAG1 cohesin complex component)
